Organism: Homo sapiens
Source: Harmonizome dataset Reactome Pathways 2024
Set type: pathway
Association: protein-pathway associations from curated pathways
Measurement: association by literature curation

Genes (49):
MAPK1, PRKCG, ADCY9, ADCY7, ADCY1, PLCB1, ADCY5, PDE1A, CAMK2B, PRKCD, GNA11, ITPR2, ADCY4, ITPR1, GNA14, PRKAR1B, CAMKK2, ITPR3, KPNA2, CREB1, GRK2, PLCB2, ADCY3, PRKACB, CAMK2A,
CAMK2D, GNA15, CAMK2G, CAMKK1, PLCB3, GNAQ, PLA2G4A, PDE1B, ADCY6, PRKACG, PRKAR2B, PRKAR2A, CALM1, CAMK4, ADCY2, PLCB4, PRKACA, PRKAR1A, PRKCA, NBEA, PRKX, AHCYL1, PDE1C, ADCY8

Set: PLC beta mediated events
Link: https://reactome.org/PathwayBrowser/#/R-HSA-112043
